Set: Clioquinol
Species: Homo sapiens
Database: Harmonizome dataset CTD Gene-Chemical Interactions
Link: http://ctdbase.org/detail.go?type=chem&acc=D007464
Set type: chemical
Association: gene-chemical associations by manual literature curation
Measurement: association by literature curation

Genes (25):
AGO2 AKT1 APP AR ATM CASP3 DICER1 DROSHA EGFR EIF4E FN1 H2AX HIF1A HIF1AN ITGA2 ITGA5 MAPK1 MAPK3 MAPK8 MMP2 MMP3 SRC SULT1A3 TP53 VEGFA
